mating projection actin fusion focus
Candida parapsilosis CDC317, Gene Ontology annotations

A focus at the mating projection tip where the cell wall is degraded during cytogamy. Actin filaments form an aster-like structure from this location.

Identifier: GO:1990819
Parent terms: is a cellular anatomical structure; part of actin cytoskeleton; part of mating projection tip
Aspect: cellular component
Evidence codes: IEA electronic annotation

Genes annotated directly: located in, IEA (9):
ACF2, CPAR2_700340, CRN1, CSC25, ENG1, MYO2, RAS1, TPM2, XOG1
